# ARNTL2-AS1

Organism: Homo sapiens
Source: Enrichr library lncHUB lncRNA Co-Expression
Set type: genes whose expression correlates most with the named gene across public RNA-seq samples
Resource: https://amp.pharm.mssm.edu/lnchub/

Genes (100):
PKP3, PGM2, AHNAK2, HCAR3, LAD1, TMOD3, LAMB3, ZNF750, LYPD3, FAT2, GJB3, KRT5, NECTIN1, IPPK, AMMECR1, SLC10A6, ERO1A, CGAS, TP63, SOWAHC, DSP, SFN, MXD1, SAMD9, CEP55,
HCAR2, KRT6B, ACTR3, ANXA8, PPP4R1, GJB5, N4BP1, HAS3, DSC2, DUSP7, CRYBG2, IL36G, SPRR1B, ITGB4, ZNF185, TENM2, SACK1G, MEAK7, FBXO45, KRT6C, TMEM154, ADGRF4, RAB10, IL1RN, PANX1,
SACK1A, CERS3, GPR87, IFFO2, BICD2, PKP1, PERP, DSC3, MICALL1, BNC1, PRRG4, CKAP2L, GSDMC, S100A16, UBA6, TMPRSS11F, FHIP1A, KRT6A, MAPK6, ITGA6, TRIM16, DAPP1, SACK1B, FOSL1, KPNA4,
IRF6, ADORA2B, BMAL2, TRIM29, GJB2, PGLYRP3, KRT14, CLCA2, TMEM40, IL36RN, SERPINB5, COL17A1, GNA15, CDCP1, RAET1L, KRT17, DSG3, PCYT1A, RCOR1, FSCN1, CDH3, ULBP2, GJB6, SMCO2, DENND2C
